Organism: Canis lupus familiaris
Source: Gene Ontology annotations
Aspect: molecular function
Evidence codes: IBA biological aspect of ancestor; IEA electronic annotation

Genes annotated directly (1):
- EEF2K: enables, IEA; IBA

GO term: elongation factor-2 kinase activity
Catalysis of the reaction: ATP + [elongation factor 2] = ADP + [elongation factor 2] phosphate.
Identifier: GO:0004686
Synonyms: eEF-2 kinase activity
Parent terms: is a calcium/calmodulin-dependent protein kinase activity
